Organism: Mus musculus
Source: miEAA, GO Annotations indirect mature

microRNAs (4):
mmu-miR-340-5p, mmu-miR-34b-5p, mmu-miR-136-5p, mmu-miR-7b-5p

microRNA set: magnesium ion transmembrane transport (GO:1903830)
